mmu-miR-1964-3p
Mus musculus, DIANA-TarBase v9

Targets supported by HITS-CLIP (39):
- Tln1 (talin 1)
- Supt16 (SPT16, facilitates chromatin remodeling subunit)
- Ncoa3 (nuclear receptor coactivator 3)
- Acbd3 (acyl-Coenzyme A binding domain containing 3)
- Mon2 (MON2 homolog, regulator of endosome to Golgi trafficking)
- Tmem87b (transmembrane protein 87B)
- Nfxl1 (nuclear transcription factor, X-box binding-like 1)
- Trappc9 (trafficking protein particle complex 9)
- Polr2a (polymerase (RNA) II (DNA directed) polypeptide A)
- Entpd7 (ectonucleoside triphosphate diphosphohydrolase 7)
- Lin9 (lin-9 DREAM MuvB core complex component)
- Daglb (diacylglycerol lipase, beta)
- Pnisr (PNN interacting serine/arginine-rich)
- Lars1 (leucyl-tRNA synthetase 1)
- Flnc (filamin C, gamma)
- Plec (plectin)
- Csnk1d (casein kinase 1, delta)
- Svil (supervillin)
- Hif1an (hypoxia-inducible factor 1, alpha subunit inhibitor)
- Wnk1 (WNK lysine deficient protein kinase 1)
- Klf6 (Kruppel-like transcription factor 6)
- Copg2 (coatomer protein complex, subunit gamma 2)
- Ahnak (AHNAK nucleoprotein)
- Ccar1 (cell division cycle and apoptosis regulator 1)
- Dst (dystonin)
- Itga6 (integrin alpha 6)
- Fcho2 (FCH domain only 2)
- Vps50 (VPS50 EARP/GARPII complex subunit)
- Tax1bp1 (Tax1 (human T cell leukemia virus type I) binding protein 1)
- Pkig (protein kinase inhibitor, gamma)
- Ttn (titin)
- Rpl30 (ribosomal protein L30)
- Zfp217 (zinc finger protein 217)
- Abca1 (ATP-binding cassette, sub-family A member 1)
- Rnf19a (ring finger protein 19A)
- Psd3 (pleckstrin and Sec7 domain containing 3)
- Rpn2 (ribophorin II)
- Apc (APC, WNT signaling pathway regulator)
- Btaf1 (B-TFIID TATA-box binding protein associated factor 1)

Targets supported by HITS-CLIP, qCLASH (1):
Sf3b1

Targets supported by qCLASH (1):
Tbc1d20
